Organism: Drosophila melanogaster
Source: Alliance of Genome Resources curated wild-type expression

Genes expressed here (2):
- dsx (doublesex): (adult stage, in situ reporter) PMID:24991959
- L (Lobe): (adult stage, RNA in situ) PMID:17323106

Structure: adult abdominal spiracle
A spiracle of the adult abdomen. There are 7 pairs of these, in segments A1-7, in the anterior region of the pleural membrane. Each has a rigid circular rim and the opening leads to a tubular atrium lined by inward projecting circular lamellae. Where the atrium joins the trachea, the passage is constricted by a deep fold in the anterior wall which can be closed by the action of an associated spiracular occlusor muscle (FBbt:00013334).
Identifier: FBbt:00004814
Parent terms: is a adult spiracle; part of adult abdominal segment; part of pleural membrane
